regulation of skeletal muscle fiber development (GO:0048742)
Mus musculus, miEAA, GO Annotations indirect mature

microRNAs (21):
- mmu-miR-10a-5p
- mmu-miR-129-1-3p
- mmu-miR-129-2-3p
- mmu-miR-133a-3p
- mmu-miR-140-5p
- mmu-miR-155-5p
- mmu-miR-1896
- mmu-miR-1a-3p
- mmu-miR-206-3p
- mmu-miR-22-3p
- mmu-miR-2861
- mmu-miR-29a-3p
- mmu-miR-29b-3p
- mmu-miR-29c-3p
- mmu-miR-3064-5p
- mmu-miR-3085-3p
- mmu-miR-3087-3p
- mmu-miR-3110-5p
- mmu-miR-340-5p
- mmu-miR-3470b
- mmu-miR-5125
